Organism: Rattus norvegicus
Source: Gene Ontology annotations
Aspect: cellular component
Evidence codes: IBA biological aspect of ancestor; IEA electronic annotation; ISO sequence orthology

Genes annotated directly (4):
- Eme1 (essential meiotic structure-specific endonuclease 1): part of, IEA; ISO
- Eme2 (essential meiotic structure-specific endonuclease subunit 2): part of, IEA; ISO
- Mus81 (MUS81 structure-specific endonuclease subunit): part of, IEA; ISO
- Rag1 (recombination activating 1): part of, IBA

Further genes annotated to more specific terms (1):
Slx4

GO term: endodeoxyribonuclease complex
A protein complex which is capable of endodeoxyribonuclease activity.
Identifier: GO:1905347
Parent terms: is a endonuclease complex
Child terms with annotated genes: Holliday junction resolvase complex (4)
